Familial steroid-resistant nephrotic syndrome with adrenal insufficiency
Homo sapiens, Orphanet rare diseases and associated genes

A rare disorder with multisystemic involvement and glomerulopathy characterized by progressive steroid-resistant nephrotic syndrome typically associated with focal segmental glomerulosclerosis, as well as primary adrenal insufficiency with adrenal calcifications. Age of onset and disease course are variable, with some cases presenting as severe fetal hydrops, while most patients present in infancy or early childhood and progress to end-stage renal disease within a few years. Additional features include ichthyosis, primary hypothyroidism, hypogonadism, immunodeficiency, and neurological manifestations (such as cognitive impairment, ataxia, sensorineural hearing loss, or seizures).

Identifier: ORPHA:506334
Parent terms: is a Disorder of phospholipids, sphingolipids and fatty acids biosynthesis; is a Disorder with multisystemic involvement and glomerulopathy; is a Adrenal hypoplasia congenita

Associated genes (1):
- SGPL1 (sphingosine-1-phosphate lyase 1): disease-causing germline mutation(s), PMID:28181337 PMID:24777844 PMID:28218265
